Organism: Homo sapiens
Source: Rat Genome Database disease ontology annotations
Evidence codes: EXP inferred from experiment; IAGP association of genotype and phenotype

Genes annotated directly (1):
- COL2A1 (collagen type II alpha 1 chain): EXP from CTD; IAGP from ClinVar; IAGP from OMIM; 11 more

Disease: Stickler Syndrome, Type I, Nonsyndromic Ocular
Identifier: DOID:9006763
Synonyms: atypical Stickler Syndrome; Stickler Syndrome type I, predominantly ocular
Parent terms: is a Stickler syndrome; is a Hereditary Eye Diseases
